Compound: PUUPEHENONE
Species: Homo sapiens
Database: Probes & Drugs

Targets (5):
- ALOX12 (arachidonate 12-lipoxygenase, 12S type): biochemical pActivity 5.14
- ALOX15 (arachidonate 15-lipoxygenase): biochemical pActivity 5.67
- ALOX5 (arachidonate 5-lipoxygenase): biochemical pActivity 6.17
- CETP (cholesteryl ester transfer protein): biochemical pActivity 5.22
- EPAS1 (endothelial PAS domain protein 1): cellular pActivity 5.48
